MP_ECTOPIC_URETERIC_BUD
Mus musculus, MSigDB 2026.2.Mm, Mammalian Phenotype Ontology

ureteric bud(s) are not located in the normal or expected position

Exact source: MP:0010980

Members (7):
Gen1, Ret, Lzts2, Spry1, Foxc1, Pax2, Bmp4
